apical junction complex
Homo sapiens, Harmonizome dataset GO Cellular Component Annotations 2025

A functional unit located near the cell apex at the points of contact between epithelial cells, which in vertebrates is composed of the tight junction, the zonula adherens, and desmosomes and in some invertebrates, such as Drosophila, is composed of the subapical complex (SAC), the zonula adherens and the septate junction. Functions in the regulation of cell polarity, tissue integrity and intercellular adhesion and permeability. (Gene Ontology, GO_0043296)

Link: http://amigo.geneontology.org/amigo/term/GO:0043296
Set type: cellular component
Association: gene-cellular component associations from curated gene annotations
Measurement: association by literature curation

Genes (108):
POPDC1, ANK3, OCLN, CLDN9, EPCAM, MICALL2, OCEL1, CRB2, CRB1, WNK3, CLDN4, FRMPD2, TBCD, RAB13, ACTG1, PALS1, PROC, MAGI2, USP53, RAPGEF2, SHROOM4, PATJ, RHOA, FRMD4B, CLDN1,
VAPA, CLDN11, NECTIN3, CLDN12, AJM1, AOC1, CLDN10, YBX3, CLDN7, LNX1, FZR1, NHERF4, CGN, PARD6B, AMOTL2, NECTIN2, CLDN23, SAPCD2, CRB3, CLDN25, JAML, PARD3, CXADR, AMOTL1, CLDN22,
SHROOM2, UBN1, MARVELD2, VCL, TJP3, FBF1, CLDN15, JAM3, FRMD4A, JUP, CLDN16, CLDN5, CLDN24, RAP2B, CLDN20, CLDN19, SHROOM1, CDH5, PLEKHA7, MPP7, CLDN2, RAP2C, F11R, PARD6A, EPPK1,
CLDN3, KIFC3, ECT2, TGFBR1, PARD3B, PKN2, CLDN14, TJP1, AMOT, CLMP, CYTH3, SHROOM3, MARVELD3, CGNL1, POF1B, RIGI, TJP2, CYTH1, CLDN17, CAMSAP3, SH3BP1, CCDC85C, STRN, SORBS1, DLG1,
CLDN6, CLDN18, MTDH, WNK4, IGSF5, CLDN34, POTEF, CLDN8
